heart valve morphogenesis
Danio rerio, Gene Ontology annotations

The process in which the structure of a heart valve is generated and organized.

Identifier: GO:0003179
Parent terms: is a anatomical structure morphogenesis; part of heart valve development
Child terms with annotated genes: aortic valve morphogenesis (1); atrioventricular valve morphogenesis (13); ventriculo bulbo valve morphogenesis (3); heart valve formation (5)
Aspect: biological process
Evidence codes: IMP mutant phenotype

Genes annotated directly (1):
- slc2a12 (solute carrier family 2 member 12): acts upstream of or within, IMP PMID:25326603

Further genes annotated to more specific terms (16):
gata2a, krit1, hoxb1b, dchs1a, hace1, piezo2a, pdlim7, si:ch73-105b23.6, hoxa1a, itgb1a, klf2a, cemip2, dchs1b, jupa, rad21a, tbx5a
